Gene list: fibrosarcoma cell line
Species: Homo sapiens
Database: Harmonizome dataset TISSUES Text-mining Tissue Protein Expression Evidence Scores
Set type: tissue
Association: protein-tissue associations from automated text-mining of biomedical literature
Measurement: association by text-mining

Genes (378):
MMP2, MMP9, MMP14, TIMP2, PLAU, FN1, PLG, TIMP1, MMP7, RTN4R, HRAS, BCCIP, TFPI2, MMP1, TP53, SEBOX, RTN4RL2, RECK, MPZL1, SERPINE1, JUN, ITGA11, NRAS, KRAS, CENPC,
ANPEP, POT1, AKT1, SPATA13, SH3D19, H2AX, FURIN, PLAT, TNF, COL13A1, HPX, MMP3, SRC, TMBIM6, CD9, TGFB1, RNASEL, PLOD3, STAT1, JAK1, AMFR, CDKN1A, MCRS1, RAD51, VEGFA,
SEC14L1, LAMC1, ZHX2, NIBAN2, HIF1A, MTAP, MMP16, CHERP, TSPAN4, CASP3, RAD52, ARFIP1, DHFR, LOXL3, NID1, VCL, CIITA, VSIR, ITGA2, NABP2, GLMP, RAD51C, CENPB, CA9, JUP,
TYMS, B3GNT6, MDM2, FPGS, RAC3, TKTL1, RAC1, CD44, BTN3A3, IFNA1, TNFSF10, P4HB, LHFPL6, MTMR12, FOS, BAX, GPI, RPSA, ARHGAP25, BECN1, SDC2, EGR1, SERPINB10, SERPINB2, LAMC2,
APRT, TYK2, IGHV3-30, RPS3, ITGA3, BTN3A2, HPRT1, LAMB2, SP1, TKTL2, MMRN2, TNC, H2BC26, H2BC18, H2BC9, H2BC5, H2BC1, WIZ, CENPS, FUS, DSG2, TOP1, FLI1, H2BC4, H2BC7,
BAIAP2L1, CDC42, ECT2, MGAT5, PDZD4, STAT2, LAMA4, NFKBIA, CCND1, FAXDC2, TSPAN1, TMSB15A, MAP3K14, IFIT2, MMP10, PVR, ROCK1, HSPA1B, XRCC2, EGFR, PRELID1, IRF1, UHRF2, TMSB4X, MAP2K1,
ARHGAP24, TNFRSF1A, MAPK8, ARHGAP31, MVP, CTSG, ROCK2, RNF17, VAMP7, P4HA1, PACSIN3, ADAM12, HDAC9, LDLR, XAF1, KNG1, SDC1, SOD2, PEF1, AKAP12, LAMA5, MZF1, ITGA6, MMP26, TIMP3,
LAMB3, ELAVL1, CREB1, CASP8AP2, TENM2, CASP9, GCA, ZRANB2, DCN, METAP2, IL1A, RIGI, FADS1, ABCB1, MDC1, WFDC1, FBLN5, PTK7, ANXA2, ROCK1P1, CENPA, CDH2, DSP, HDAC1, IFIT1,
PAWR, ATF4, JAK2, NAB1, RASD1, LDB3, STAT3, IFNA8, CAPN5, GADD45A, CAT, ADGRE5, APAF1, CASP8, SLC10A3, CTSB, GBP2, SNHG12, COPB2, JAM3, TLK1, F3, MMP25, IFNB1, FBLN1,
SERPINB1, CD53, LOXL2, TBX22, RELA, DCK, ARID5B, HPSE, PPP1R15A, LGALS4, LIG3, USF1, RB1, TXN, HBEGF, SERPINE2, LCTL, PXN, LPAR3, ITGB1, EDNRB, FGF2, ANXA5, EXOSC8, NME1,
HSPA1A, TRIO, IGLV2-8, NKX6-2, LOXL4, CSN1S1, BAG5, KDM4B, SFMBT1, CYP4V2, THBS1, MYCL, LPAR5, ING2, GGH, BCL2L1, SIRT1, BRCA2, ARHGEF2, EWSR1, BRD3, PIF1, CT45A1, MMP13, LUM,
FLT1, GPC1, ACTG1, ETS1, XIAP, CDK4, H3-7, ANGPTL1, XRCC3, TNIK, SYNCRIP, TNFAIP3, BIRC6, H3-3A, H3-3B, PITPNM1, PLK1, TNFRSF10C, TES, TERF1, SCYL1, SLC29A3, ARID1B, ABCB5, FBN1,
MUC15, LSM1, PCSK6, METAP1, ELN, CTSS, NR3C1, CDKN2A, ASPN, HIVEP3, TERT, IL1B, PTK2, IFNA21, ELOC, F9, PLA2G2A, NFKB1, HIVEP2, ENO1, ATF2, DERL1, CASP7, CAMKV, COL2A1,
PMAIP1, ING3, WNT5A, ACTB, FERMT2, RAD17, CCND3, CTNNA3, ABCG2, IFNA17, EEF1A1P6, CUL2, PARP1, ELOB, ECEL1, PDCL2, MMRN1, ANO2, CXCL14, ART3, HSD3B2, BDKRB2, FADS2, CYP17A1, GYPA,
ILK, SERPINC1, PYGB, PYGL, PYGM, CYP1A1, CDK2, LGALS3, SCIN, CTSV, MRC2, SRI, MINK1, PGK1, PDGFB, MCRIP2, NRCAM, HGF, XBP1, CA4, SPINK1, HSPA4, STC2, MMP15, ENPP2,
ZNF224, BANF1, RBM3
